monoatomic anion transmembrane transporter activity
Sus scrofa, Gene Ontology annotations

Enables the transfer of a negatively charged ion from one side of a membrane to the other.

Identifier: GO:0008509
Synonyms: anion transporter activity
Parent terms: is a monoatomic ion transmembrane transporter activity
Child terms with annotated genes: monoatomic anion channel activity (75); chloride transmembrane transporter activity (95); iodide transmembrane transporter activity (2); monoatomic anion:monoatomic cation symporter activity (21); bicarbonate:monoatomic anion antiporter activity (16)
Aspect: molecular function
Evidence codes: IEA electronic annotation

Genes annotated directly: enables, IEA (10):
SLC4A2, SLC4A1, SLC4A8, SLC4A5, SLC4A7, SLC4A9, SLC4A10, SLC4A4, SLC26A11, SLC4A3

Further genes annotated to more specific terms (104):
SLC12A1 GABRB2 GABRA5 VDAC2 SLC12A4 SLC26A5 SLC26A6 CLCA2 CLCNK VWF CLCN1 VDAC3 SLC6A13 SLC6A8 CLIC2 TMC4 SLC6A1 LOC100512780 GABRA3 GABRR3 GLRA1 GABRE LOC110255845 VDAC1 LRRC8E
SLC26A10 SLC6A3 A0A8W4FDY7 SLC26A3 SLC12A3 CLIC3 CLCA4 SLC26A7 OCA2 CLCN4 BEST3 A0A8W4FG15 ANO8 SLC26A8 SLC6A2 CLCN7 SLC17A3 CFTR LRRC8D CLIC6 SLC18A2 SLC12A8 SLC26A9 SLC18A1 CLCC1
SLC5A5 UCP2 CLCN2 BEST2 GABRR1 SLC26A1 LOC102167784 SLC6A4 CLCN6 SLC6A12 GLRA3 LOC100152536 TTYH2 GLRB SLC5A6 BSND GABRR2 CLCN5 CLCN3 TTYH3 SLC1A4 CLCA1 LOC106505329 GABRG2 TTYH1
SLC6A11 ANO5 P2RX5 GABRB1 CLIC4 SLC26A2 SLC12A5 LOC100518860 SLC6A6 SLC12A2 LOC100525376 GABRP LRRC8B SLC12A7 SLC26A4 LRRC8C GLRA2 BEST4 SLC1A1 GABRA1 GABRQ GABRB3 GPHRA SLC12A9 ANO10
LRRC8A PANX1 SLC12A6 BEST1
